Gene list: Left Ventricular Outflow Tract Obstruction
Species: Homo sapiens
Database: Harmonizome dataset DisGeNET Gene-Disease Associations
Link: https://www.disgenet.org/browser/0/1/0/C0344917
Set type: disease
Association: gene-disease associations curated from genetic association studies
Measurement: genetic association by data aggregation from genome-wide association and other genetic association studies

Genes (13):
- CEACAM4 (CEA cell adhesion molecule 4)
- CEACAM6 (CEA cell adhesion molecule 6)
- CRP (C-reactive protein)
- EDN1 (endothelin 1)
- ERBB4 (erb-b2 receptor tyrosine kinase 4)
- GDF1 (growth differentiation factor 1)
- LMNA (lamin A/C)
- NOTCH1 (notch receptor 1)
- NPPB (natriuretic peptide B)
- PRKAG2 (protein kinase AMP-activated non-catalytic subunit gamma 2)
- TAB2 (TGF-beta activated kinase 1 (MAP3K7) binding protein 2)
- TNNI3 (troponin I3, cardiac type)
- VEGFA (vascular endothelial growth factor A)
